Gene list: Psoriasis
Organism: Homo sapiens
Source: Harmonizome dataset dbGAP Gene-Trait Associations
Set type: trait
Association: gene-trait associations curated from genetic association studies
Measurement: genetic association by data aggregation from genome-wide association and other genetic association studies
A common genetically determined, chronic, inflammatory skin disease characterized by rounded erythematous, dry, scaling patches. The lesions have a predilection for nails, scalp, genitalia, extensor surfaces, and the lumbosacral region. Accelerated epidermopoiesis is considered to be the fundamental pathologic feature in psoriasis. (Experimental Factor Ontology, EFO_0000676)

Genes (42):
- PSORS1C1 (psoriasis susceptibility 1 candidate 1)
- C2 (complement C2)
- TNXB (tenascin XB)
- HLA-C (major histocompatibility complex, class I, C)
- HCP5 (HLA complex P5)
- IL12B (interleukin 12B)
- NOTCH4 (notch receptor 4)
- ABHD16A (abhydrolase domain containing 16A, phospholipase)
- CCHCR1 (coiled-coil alpha-helical rod protein 1)
- TNF (tumor necrosis factor)
- GPSM3 (G protein signaling modulator 3)
- REV3L (REV3 like, DNA directed polymerase zeta catalytic subunit)
- LST1 (leukocyte specific transcript 1)
- HLA-DOB (major histocompatibility complex, class II, DO beta)
- MUC21 (mucin 21, cell surface associated)
- AGER (advanced glycosylation end-product specific receptor)
- RNF5 (ring finger protein 5)
- TRIM15 (tripartite motif containing 15)
- TRAF3IP2 (TRAF3 interacting protein 2)
- AGPAT1 (1-acylglycerol-3-phosphate O-acyltransferase 1)
- IL13 (interleukin 13)
- PSORS1C2 (psoriasis susceptibility 1 candidate 2)
- TRIM40 (tripartite motif containing 40)
- TSBP1 (testis expressed basic protein 1)
- DDR1 (discoidin domain receptor tyrosine kinase 1)
- KCNH7 (potassium voltage-gated channel subfamily H member 7)
- TCF19 (transcription factor 19)
- MUCL3 (mucin like 3)
- MCCD1 (mitochondrial coiled-coil domain 1)
- PBX2 (PBX homeobox 2)
- TNFAIP3 (TNF alpha induced protein 3)
- ERAP1 (endoplasmic reticulum aminopeptidase 1)
- CAST (calpastatin)
- TYK2 (tyrosine kinase 2)
- NOS2 (nitric oxide synthase 2)
- FBXL19 (F-box and leucine rich repeat protein 19)
- STAT2 (signal transducer and activator of transcription 2)
- SPATA2 (spermatogenesis associated 2)
- PRORP (protein only RNase P catalytic subunit)
- IL23R (interleukin 23 receptor)
- COG6 (component of oligomeric golgi complex 6)
- TSC1 (TSC complex subunit 1)
